Transcription factor: RBAK (RB associated KRAB zinc finger)
Species: Homo sapiens
Database: ChEA3 tissue library, colon
Content: genes co-expressed with the factor in samples of this tissue

Co-expressed genes (300):
ICE1, AHCTF1, FBXO45, BCLAF1, ZNF12, POLR2B, EXOC8, TOPBP1, RANBP2, LRPPRC, SNRNP48, PDS5A, DHX9, ADNP2, ZNF146, SBNO1, MATR3, ZNF24, ZBTB6, ZNF770, TGS1, RBM27, PLEKHA8, RLIM, UHMK1,
UBA6, ZNF184, ZMYM1, TASOR2, NUP133, USP1, RFC1, CAMSAP1, NUP205, FANCM, LMBR1, TRIM37, UBE3C, TRIM33, LRRC58, DNM1L, THAP12, AGGF1, RIF1, OPA1, EXOC5, PTPN11, ATMIN, TPR, TNPO1,
SRSF1, SOCS7, ALKBH8, SELENOI, RABEP1, SMARCAD1, NUP50, CENPF, UBE3A, ANAPC1, SMC3, TFAM, NCBP1, RBM12, CAND1, DHX40, DDX21, BAG5, TMED8, BRD7, RRN3, IPO7, SDE2, NAA15, GAS2L3,
BAZ1B, SMG8, TOP2B, RC3H2, KNL1, CKAP5, ZNF367, THUMPD3, TXNRD3, PURB, EIF4B, VPS41, ZNF670, CAPRIN1, PPP4R2, ZZZ3, GTF3C4, TOMM70, RYK, NOC3L, CRKL, DIS3, DNA2, HECTD1, TMPO,
CENPE, ZNF286A, AQR, POLA1, HAUS6, IARS1, PLK4, CPNE3, GATC, SLC39A6, MIOS, BLTP2, OSBPL8, CCSAP, GMPS, ZBTB41, SUPT16H, TNPO3, TPP2, XRN2, CBX8, NKRF, GTF3C3, NSD1, RAD50,
DCTN4, WAPL, TOPORS, KIF11, MAK16, DCLRE1A, WDHD1, XPO1, TMX2P1, WDCP, ESYT2, IPO5, VWA8, CEP192, APPL1, MAP3K7, ANKIB1, RLF, ZNF443, TCF20, MIS18BP1, KDM1A, NBAS, IARS2, ZNF416,
NEDD1, MED13, NAA25, ELP1, MSH2, ADO, KIF14, ZFP62, XRCC5, AASDH, MAP3K4, POLR1B, TAF5, ZNF35, POLR1F, CLTC, CHML, MASTL, ZNF510, XPO5, RPRD1A, WDR43, ASPM, NCAPG2, ARPP19,
GPR180, GCC1, CDC40, ZKSCAN4, BDP1, TYW1, SMARCC1, NCAPD3, EIF3A, EDRF1, ATP13A3, CHD8, RBBP8, FAM20B, HBS1L, DESI2, SMU1, GEMIN5, RARS1, STT3B, DYNC1H1, PHKA1, ZNF616, NUP160, YME1L1,
GNPDA2, EIF2S1, ZNF398, ASCC3, PAPOLA, RPS6KB1, BAG4, CPD, MATCAP2, PPAT, SLF2, MTREX, ZSCAN29, SET, TTF1, INO80, MOB1B, UBR1, WDR3, ETF1, INTS2, CNOT7, MAP2K4, HASPIN, ZNG1B,
PAXIP1, ZNF17, SIRT1, MLH3, AGO1, RMP64, ZBED6, CCT6A, SF3B3, CLPX, FYTTD1, TSPYL1, U2SURP, UBFD1, ARHGEF12, PCGF6, PRPF4, GAPVD1, HNRNPU, ATAD1, SMAD5, STAG1, CDCA2, GTF2H3, DLGAP5,
TXLNG, NUP98, WDR36, POLR2M, GTF2F2, ZNF317, CSNK2A1, BLM, CEP97, ZNF324, DBF4, KIF24, MTPN, G2E3, POGK, CPAP, ZBTB35, GZF1, ZBTB39, PGAM5, STARD7, TCEA1P4, ESF1, FAM199X, NFXL1,
ERCC6L, PDCD2, ATP6V1E2, ZFP1, TRIM23, UTP20, TTC3, CUL4A, SPAST, PCM1, MBLAC2, RRP1B, CHD1, ZNF263, CBFB, TEX10, ATR, LRP6, OTUD4, CDC14B, EPOP, RNMT, NKAPD1, MTF2, CCT6A2P
